Organism: Canis lupus familiaris
Source: Gene Ontology annotations
Aspect: biological process
Evidence codes: IBA biological aspect of ancestor; IEA electronic annotation

Genes annotated directly (2):
- NUMBL (NUMB like endocytic adaptor protein): involved in, IEA
- AKNA (AT-hook transcription factor): involved in, IBA; IEA

GO term: neuroblast division in subventricular zone
The division of neuroblasts in the subventricular zone of the forebrain. The interneuron precursors that these cells give rise to include adult olfactory bulb interneurons and migrate tangentially.
Identifier: GO:0021849
Parent terms: is a neuroblast division; part of cell proliferation in forebrain
